Organism: Homo sapiens
Source: CellMarker 2.0
Tissue: Bronchoalveolar system
Condition: normal

Marker genes (2):
- CD1A (CD1a molecule): experiment (PMID 32983174)
- CLEC9A (C-type lectin domain containing 9A): experiment (PMID 32983174)

Cell type: Dendritic cell, Bronchoalveolar system
Cell Ontology: CL:0000451
Papers: Re-analysis of Single Cell Transcriptome Reveals That the NR3C1-CXCL8-Neutrophil Axis Determines the Severity of COVID-19. Frontiers in immunology 2020 (PMID 32983174)
